# Kinome_2906

Organism: Homo sapiens
Source: DSigDB
Evidence: kinase inhibitor profiling, Roche panel

Targets (1):
- ROCK2 (Rho associated coiled-coil containing protein kinase 2): Ki 5.01187 nM
